microRNA set: positive regulation of vascular associated smooth muscle cell proliferation (GO:1904707)
Species: Mus musculus
Database: miEAA, GO Annotations indirect mature

microRNAs (98):
mmu-let-7b-5p, mmu-miR-103-3p, mmu-miR-105, mmu-miR-1187, mmu-miR-1198-5p, mmu-miR-122-5p, mmu-miR-124-3p, mmu-miR-125b-5p, mmu-miR-126a-3p, mmu-miR-128-3p, mmu-miR-1298-5p, mmu-miR-132-3p, mmu-miR-133a-3p, mmu-miR-136-5p, mmu-miR-137-3p, mmu-miR-138-5p, mmu-miR-143-3p, mmu-miR-145a-5p, mmu-miR-146a-3p, mmu-miR-146a-5p, mmu-miR-148a-3p, mmu-miR-148b-3p, mmu-miR-149-5p, mmu-miR-150-5p, mmu-miR-152-3p,
mmu-miR-15a-5p, mmu-miR-16-5p, mmu-miR-17-5p, mmu-miR-185-5p, mmu-miR-18a-5p, mmu-miR-195a-5p, mmu-miR-19a-3p, mmu-miR-1a-3p, mmu-miR-200b-3p, mmu-miR-200c-3p, mmu-miR-204-5p, mmu-miR-212-3p, mmu-miR-21a-5p, mmu-miR-223-3p, mmu-miR-24-3p, mmu-miR-26a-5p, mmu-miR-27a-3p, mmu-miR-296-3p, mmu-miR-298-5p, mmu-miR-29a-3p, mmu-miR-29b-3p, mmu-miR-301b-3p, mmu-miR-3065-5p, mmu-miR-3090-5p, mmu-miR-30a-5p,
mmu-miR-30c-5p, mmu-miR-30e-5p, mmu-miR-31-5p, mmu-miR-3103-3p, mmu-miR-320-3p, mmu-miR-324-3p, mmu-miR-329-3p, mmu-miR-338-3p, mmu-miR-346-3p, mmu-miR-3473a, mmu-miR-34b-5p, mmu-miR-351-5p, mmu-miR-362-3p, mmu-miR-362-5p, mmu-miR-363-5p, mmu-miR-375-3p, mmu-miR-425-5p, mmu-miR-451a, mmu-miR-466a-5p, mmu-miR-466d-5p, mmu-miR-466e-5p, mmu-miR-466f-3p, mmu-miR-466h-5p, mmu-miR-466i-3p, mmu-miR-466i-5p,
mmu-miR-466j, mmu-miR-466k, mmu-miR-466l-5p, mmu-miR-466m-3p, mmu-miR-466m-5p, mmu-miR-466n-5p, mmu-miR-466o-3p, mmu-miR-466p-5p, mmu-miR-494-3p, mmu-miR-503-5p, mmu-miR-511-3p, mmu-miR-541-5p, mmu-miR-669b-5p, mmu-miR-669m-5p, mmu-miR-692, mmu-miR-696, mmu-miR-709, mmu-miR-714, mmu-miR-741-3p, mmu-miR-758-3p, mmu-miR-7b-5p, mmu-miR-882, mmu-miR-9-5p
